Gene set: Toll Like Receptor 3 (TLR3) Cascade
Species: Homo sapiens
Database: Harmonizome dataset Reactome Pathways 2014
Link: http://www.reactome.org/PathwayBrowser/#/R-HSA-168164
Set type: pathway

Genes (99):
AGER, APP, ATF1, ATF2, BIRC2, BIRC3, CASP8, CD14, CDK1, CHUK, CREB1, DHX9, DUSP3, DUSP4, DUSP6, DUSP7, ELK1, FADD, FOS, HMGB1, IKBKB, IKBKE, IKBKG, IL6, IL6R,
IL6ST, IRAK1, IRAK2, IRF3, IRF7, JAK1, JAK2, JUN, LY96, MAP2K1, MAP2K2, MAP2K3, MAP2K4, MAP2K6, MAP2K7, MAP3K7, MAPK1, MAPK10, MAPK11, MAPK14, MAPK3, MAPK7, MAPK8, MAPK9, MAPKAPK2,
MAPKAPK3, MEF2A, MEF2C, MYD88, NFKB1, NFKB2, NFKBIA, NFKBIB, NOD1, NOD2, PPP2CA, PPP2CB, PPP2R1A, PPP2R1B, PPP2R5D, PTPN11, RELA, RIPK1, RIPK2, RIPK3, RPS27A, RPS6KA1, RPS6KA2, RPS6KA3, RPS6KA5,
S100A12, S100B, SAA1, SARM1, TAB1, TAB2, TAB3, TANK, TBK1, TICAM1, TICAM2, TLR3, TLR4, TRAF3, TRAF6, TYK2, UBA52, UBB, UBC, UBE2D1, UBE2D2, UBE2D3, UBE2N, UBE2V1
